Gene list: WP_MIR_TARGETED_GENES_IN_LEUKOCYTES
Species: Homo sapiens
Database: MSigDB 2026.2.Hs, WikiPathways
Description: miR targeted genes in leukocytes
Exact source: WP2003

Members (127):
- PTPA (protein phosphatase 2 phosphatase activator)
- RAB6A (RAB6A, member RAS oncogene family)
- TMEM43 (transmembrane protein 43)
- LAMTOR3 (late endosomal/lysosomal adaptor, MAPK and MTOR activator 3)
- FMNL2 (formin like 2)
- SPTLC1 (serine palmitoyltransferase long chain base subunit 1)
- ANXA2 (annexin A2)
- ADAR (adenosine deaminase RNA specific)
- IFRD1 (interferon related developmental regulator 1)
- CSRP1 (cysteine and glycine rich protein 1)
- ATP6V1F (ATPase H+ transporting V1 subunit F)
- WDR11 (WD repeat domain 11)
- CDIPT (CDP-diacylglycerol--inositol 3-phosphatidyltransferase)
- TMED3 (transmembrane p24 trafficking protein 3)
- FADS1 (fatty acid desaturase 1)
- RTN4 (reticulon 4)
- PHC2 (polyhomeotic homolog 2)
- ADPGK (ADP dependent glucokinase)
- PTRH1 (peptidyl-tRNA hydrolase 1 homolog)
- THBS1 (thrombospondin 1)
- CAPG (capping actin protein, gelsolin like)
- IGF2R (insulin like growth factor 2 receptor)
- SLC25A1 (solute carrier family 25 member 1)
- RDH10 (retinol dehydrogenase 10)
- VPS39 (VPS39 subunit of HOPS complex)
- CTNNB1 (catenin beta 1)
- LMNB2 (lamin B2)
- TMED10 (transmembrane p24 trafficking protein 10)
- CHORDC1 (cysteine and histidine rich domain containing 1)
- PPIB (peptidylprolyl isomerase B)
- PRPF40A (pre-mRNA processing factor 40A)
- MAP3K8 (mitogen-activated protein kinase kinase kinase 8)
- SEC24A (SEC24 homolog A, COPII component)
- TBCA (tubulin folding cofactor A)
- BCL2 (BCL2 apoptosis regulator)
- SNAP23 (synaptosome associated protein 23)
- PDLIM5 (PDZ and LIM domain 5)
- ANAPC1 (anaphase promoting complex subunit 1)
- GAK (cyclin G associated kinase)
- CA12 (carbonic anhydrase 12)
- ARID4B (AT-rich interaction domain 4B)
- BRPF3 (bromodomain and PHD finger containing 3)
- ADAMTSL4-AS1 (ADAMTSL4 antisense RNA 1)
- TYMS (thymidylate synthetase)
- NELFCD (negative elongation factor complex member C/D)
- CD164 (CD164 molecule)
- CDCP1 (CUB domain containing protein 1)
- ARHGDIA (Rho GDP dissociation inhibitor alpha)
- ARCN1 (archain 1 coat protein complex I subunit delta)
- PISD (phosphatidylserine decarboxylase)
- ZEB1 (zinc finger E-box binding homeobox 1)
- SH3BGRL3 (SH3 domain binding glutamate rich protein like 3)
- ATP6V0E1 (ATPase H+ transporting V0 subunit e1)
- HNRNPM (heterogeneous nuclear ribonucleoprotein M)
- RAB5C (RAB5C, member RAS oncogene family)
- PLXND1 (plexin D1)
- MTHFD2 (methylenetetrahydrofolate dehydrogenase (NADP+ dependent) 2, methenyltetrahydrofolate cyclohydrolase)
- MATR3 (matrin 3)
- POLR2C (RNA polymerase II subunit C)
- LPL (lipoprotein lipase)
- CDK5RAP1 (CDK5RAP1 mitochondrial tRNA methylthiotransferase)
- CEBPB (CCAAT enhancer binding protein beta)
- PKM (pyruvate kinase M1/2)
- TRAM1 (translocation associated membrane protein 1)
- RFT1 (RFT1 glycolipid translocator homolog)
- SLC1A4 (solute carrier family 1 member 4)
- POLE4 (DNA polymerase epsilon 4, accessory subunit)
- SCYL1 (SCY1 like pseudokinase 1)
- PPIF (peptidylprolyl isomerase F)
- GNAI2 (G protein subunit alpha i2)
- BCL6 (BCL6 transcription repressor)
- TNFSF9 (TNF superfamily member 9)
- POM121 (POM121 transmembrane nucleoporin)
- TPM3 (tropomyosin 3)
- DDX5 (DEAD-box helicase 5)
- RAB34 (RAB34, member RAS oncogene family)
- RHOG (ras homolog family member G)
- TUSC2 (tumor suppressor 2, mitochondrial calcium regulator)
- ADIPOR2 (adiponectin receptor 2)
- TMEM109 (transmembrane protein 109)
- GNA13 (G protein subunit alpha 13)
- SRSF10 (serine and arginine rich splicing factor 10)
- SNX6 (sorting nexin 6)
- G6PD (glucose-6-phosphate dehydrogenase)
- GYS1 (glycogen synthase 1)
- DNAJB1 (DnaJ heat shock protein family (Hsp40) member B1)
- HMOX1 (heme oxygenase 1)
- WDFY1 (WD repeat and FYVE domain containing 1)
- TXN2 (thioredoxin 2)
- ATP6V0A1 (ATPase H+ transporting V0 subunit a1)
- AP3D1 (adaptor related protein complex 3 subunit delta 1)
- UNC93B1 (unc-93B1 regulator of TLR signaling)
- C1orf56 (chromosome 1 open reading frame 56)
- IDH1 (isocitrate dehydrogenase (NADP(+)) 1)
- SFXN1 (sideroflexin 1)
- TUBA1A (tubulin alpha 1a)
- SERPINE2 (serpin family E member 2)
- SHOC2 (SHOC2 leucine rich repeat scaffold protein)
- MRC2 (mannose receptor C-type 2)
- SLC7A11 (solute carrier family 7 member 11)
- CAP1 (cyclase associated actin cytoskeleton regulatory protein 1)
- ACP2 (acid phosphatase 2, lysosomal)
- USP1 (ubiquitin specific peptidase 1)
- HMGA1 (high mobility group AT-hook 1)
- ANPEP (alanyl aminopeptidase, membrane)
- YWHAQ (tyrosine 3-monooxygenase/tryptophan 5-monooxygenase activation protein theta)
- ATP2A2 (ATPase sarcoplasmic/endoplasmic reticulum Ca2+ transporting 2)
- SLC7A6 (solute carrier family 7 member 6)
- MRPL20 (mitochondrial ribosomal protein L20)
- CTSC (cathepsin C)
- PRSS21 (serine protease 21)
- SAC3D1 (SAC3 domain containing 1)
- PNP (purine nucleoside phosphorylase)
- MPDU1 (mannose-P-dolichol utilization defect 1)
- TNFAIP2 (TNF alpha induced protein 2)
- KCNN4 (potassium calcium-activated channel subfamily N member 4)
- CDK5RAP3 (CDK5 regulatory subunit associated protein 3)
- ACAA2 (acetyl-CoA acyltransferase 2)
- MAPK14 (mitogen-activated protein kinase 14)
- CORO1C (coronin 1C)
- FRG1 (FSHD region gene 1)
- DCAF7 (DDB1 and CUL4 associated factor 7)
- TXNRD1 (thioredoxin reductase 1)
- GOLGA7 (golgin A7)
- MCL1 (MCL1 apoptosis regulator, BCL2 family member)
- CDK6 (cyclin dependent kinase 6)
- ARF4 (ARF GTPase 4)
